fatty acid elongation, saturated fatty acid
Rattus norvegicus, Gene Ontology annotations

Elongation of a saturated fatty acid chain.

Identifier: GO:0019367
Parent terms: is a fatty acid elongation
Aspect: biological process
Evidence codes: IBA biological aspect of ancestor; IDA direct assay; IEA electronic annotation; ISO sequence orthology

Genes annotated directly (4):
- Elovl5 (ELOVL fatty acid elongase 5): involved in, IEA; IBA
- Hsd17b12 (hydroxysteroid (17-beta) dehydrogenase 12): involved in, IEA; ISO
- Elovl6 (ELOVL fatty acid elongase 6): involved in, IDA PMID:12005057; IEA; IBA; ISO
- Elovl2 (ELOVL fatty acid elongase 2): involved in, IEA; IBA

Genes annotated directly: involved in, IEA; IBA; ISO (4):
- Elovl1 (ELOVL fatty acid elongase 1)
- Elovl3 (ELOVL fatty acid elongase 3)
- Elovl4 (ELOVL fatty acid elongase 4)
- Elovl7 (ELOVL fatty acid elongase 7)
